# Ebastine

Organism: Homo sapiens
Source: Enrichr library IDG Drug Targets 2022
Set type: protein targets of a drug or compound
Resource: https://drugcentral.org/

Genes (36):
CHRM5, EGFR, SLC6A3, SLC6A4, ADRA1D, DRD3, HTR6, ABCB1, PGRMC1, ADORA3, DRD4, ADRB3, CHRM2, ERBB2, SLC6A2, CHRM3, KCNH2, FYN, HTR2B, HTR2C, HTR1A, HTR2A, HRH1, ADRA1B, ACHE,
HTR1B, CHRM1, ADRA2A, HRH2, ADRA1A, DRD1, ADRA2B, ADRA2C, DRD2, CHRM4, TACR2
